Organism: Homo sapiens
Source: ChEA3 tissue library, ovary
Content: genes co-expressed with the factor in samples of this tissue

Co-expressed genes (300):
RP11-174F8.1, FYB1, WFIKKN2, ARID3C, SAPCD2P1, CICP17, RP11-973N13.2, TUBB8B, MEIS3, IGHV3OR15-7, GIMAP6, ZNF629, TUBAP1, NUS1P3, RP11-307E17.11, CLRN1, RNF4, MKRN2OS, CACNG3, HNRNPA1P33, ARSLP1, CHCHD3P3, ZBTB24, TTC9B, RP11-1348G14.7,
HNRNPA1P60, SOX9, RP11-432M8.3, SCRT2, RP11-476I15.6, ISLR2, CHCHD2P2, IGKV3D-31, RP11-383J24.2, NAXE, AC005014.5, NECTIN1, AIFM3, RP11-321E2.9, RP11-274J2.1, LINGO1, RP13-26D14.2, PRKCG, PRKXP1, PHF21B, RP11-8L18.3, RP11-321E2.8, CFAP58, TCF20, METTL15,
CROCCP4, GOLGA6L11P, IGLVIVOR22-2, CILK1, HNRNPA1P7, HBM, BOLA3P3, AC009133.23, MAP4K5, RBP2, CPNE2, RARRES2P4, STK32B, RPL29P24, GOLM2P1, CTC-273B12.7, SNCAIP, RP11-565P22.6, RP11-598O12.1, CYP4F24P, SUSD1, DNAAF3, PGBD5, RP11-646I6.3, CCDC107,
RAB1A, AF146191.1, CYLC2, KNCN, RP11-330M2.4, RP11-432M8.4, CIBAR1P1, IGKV1OR-3, RP11-321E2.2, PDPK2P, WDR38, CTC-559E9.9, HNRNPA1P39, SP2, ATP6V0A2, WTIP, MBTD1, EPHB3, PRAC2, H2AC15, GSTT2, RP11-467J12.3, RP11-347H15.6, RND2, GP5,
SNX25, MEGF11, EFL1P1, KCNK10, RP11-191H23.1, RP11-876N24.1, CNTFR, RP11-104G3.7, SUCNR1, INSM2, RHBDL2, CA7, RP4-796I17.5, EMILIN3, PMF1-BGLAP, OLFM1, RP11-511P7.4, ELOVL6, RP11-64B16.2, SALL4P2, RP11-15J10.8, LRRC75B, RP13-580B18.2, PRDM11, IGHV1-12,
SAP130, IGSF9B, AC130360.8, HAVCR1, RPS27P26, GPX6, KCNC3, SLC25A38P1, CIPC, WSCD1, TFAP2D, TMEM178B, ARL4AP2, LDHBP1, HSPA1B, PATL2, KCNK3, RHBDF2, UNC13A, MTCO1P40, KRT83, LCN12, CC2D1B, UNC45B, SLC2A10,
TPGS1, FXYD6-FXYD2, EDF1, TSSK6, KCNIP1, RP11-428L21.2, SETD2, UBP1, TMEM47, CHRNB2, HLA-G, AURKC, IKBKGP1, AC097374.2, ANO7, SDHAF1, VCAN, RTBDN, RP11-432M8.9, FLRT3, NALF1, H3P4, JPH3, COX5BP3, ITGA1,
IGFBP7, RSPO3, DRD4, TRIM9, HELT, PLIN5, RELN, CILP, AC009299.5, VPS37A, SPTBN4, BICC1, TLCD3B, SPIRE1, CCDC33, TMCC2, CYP21A2, ACTL6B, POLM, FAM78A, SCRG1, RP11-139E19.2, RP11-435F17.3, DSTNP2, PTF1A,
POLK, GOLGA6L17P, PRSS46P, VSTM2B, SMTNL2, DMRTA2, SHISA2, TATDN2P3, HUNK, KRT8P37, MYOM1, AMER1, MTHFR, SULT4A1, MXRA5, MMP24, RABGAP1L, SRRM3, GOLGA6L2, VENTXP3, EMILIN1, BTN2A2, TRH, SEZ6L, KRTAP10-9,
STC2, KRT126P, KRT33A, OR51A9P, PCBP3, SNTB1, SLC16A4, SNRPCP11, RP11-365H23.1, LRRD1, RPS18P1, RPS17P14, TET1, LRATD2, PMS2P7, HRCT1, RPL17P1, PCDHA13, ZSCAN23, MRC2, PCDHGB8P, LANCL1, THEMIS3P, SLC30A3, FXYD2,
TPBGL, TTC22, TUNAR, DPF1, DENND1B, PCDHA2, POU3F4, FOXB1, RPL36AP53, CARMIL3, CCSER2, DNER, WT1, RP5-967N21.2, CDH7, CHADL, KB-1205A7.1, MTMR6, ARHGEF1, CD244, DUX4L31, TAOK2, POU3F2, CCDC22, DDX43,
ZNF510, EPHB6, SEC61A2, TTC7B, SOD1P1, SCIN, SLC5A2, NRADDP, PNMA6B, TFAP2B, NPNT, AARS2, MAPK11, GALNT14, NANOGNB, AC002127.2, FAM32BP, GABRB3, CARMIL1, PTGFR, ATP5PBP2, TUB, KLHL13, FIBCD1, OAS3

Transcription factor: IRX6 (iroquois homeobox 6)
